Organism: Homo sapiens
Source: Enrichr library DepMap WG CRISPR Screens Broad CellLines 2019
Set type: genes whose CRISPR knockout reduces the fitness of a cancer cell line
Resource: https://depmap.org/

Genes (373):
GGNBP2, EMC2, SLC2A1, BLTP2, H3C1, ARMC5, RPP25L, TRMT61A, IMPDH1, PFDN4, CPAP, ATG9A, FIG4, TEPSIN, ALDH18A1, GET4, PPP2R5D, RHEB, SPRING1, CYB5B, METTL23, WRAP53, CAMLG, SOS1, KRTAP9-4,
CCDC12, KXD1, BTF3, BRAT1, TRNP1, INTS12, CYB5R4, STXBP1, CHRND, CRAMP1, WDTC1, KIF15, RPL35A, FUBP1, RNF146, CCDC137, TRIM49C, CHTF18, ODR4, TFPT, GTF2F1, RPIA, ZDHHC7, DERL2, GPI,
DAXX, THUMPD1, CD2BP2, ATP5MC1, FZR1, GOLGA6L6, TMEM82, FRG1, SLC31A1, INO80B, CSH2, LIN52, LCN8, DSCC1, TM9SF3, DPH2, FLII, ARHGAP23, PRAMEF17, CNTNAP1, SMTN, TRIP6, CWF19L1, RAC3, RELB,
SLX9, PGM3, CIRSR, LCN10, SEPHS1, CBLN1, SLC34A3, LSM10, CHUK, VAC14, DDX19B, GPHRA, PIP5K1A, MGAT1, NUFIP1, SLC16A5, CPAMD8, UGP2, PAX8, ARID3A, RFK, SUCO, PPP2R2A, SLC52A2, CDH2,
PRAMEF5, TBC1D29P, RAB14, HNRNPCL1, KRTAP21-1, ADSS2, SURF4, LCN6, PARD6B, CDC25B, UBE2C, VPS54, SGCE, FLOT1, TMED10, TRIP13, ASF1B, COPS9, PEX14, BAK1, RAB18, PCNT, KIF18B, OR8A1, OVCA2,
PEX2, OR4N2, SLC20A2, SLC3A2, ITGAV, CLUH, VPS52, CTAGE9, AMFR, TUBB4A, CHLSN, H3-3B, ACOX1, ACTR5, SOCS3, CLPS, PHF13, LTBP3, ZSWIM8, GNB2, ACACA, TCFL5, MSRB1, LPAR1, GABPB1,
MCRS1, VCPIP1, NEMF, ELOA, CEP68, DROSHA, HSP90AB1, VPS4A, STEAP3, POLR1G, IL17D, ARHGEF5, RHPN1, CAND1, ARMC6, PEX6, PEX19, PGP, CCDC144NL, TIPRL, MED16, KEAP1, OR2A1, CENPF, TEAD4,
UPF3A, RELA, CENPP, GATAD2A, ATMIN, HMMR, TWF1, DDN, PLEC, POLE4, ITGB5, HSD11B1L, SP1, PXN, PEX1, PPP1CC, GFPT1, PEX26, TLX1NB, HEATR3, POLE3, EML4, ZFP36L1, C16orf86, KIF22,
RAB10, PSMD9, UCHL5, PEX5, STRA13, NEK9, NAGLU, PIAS1, DNAJB6, USP17L5, CWC25, GNPNAT1, WBP1L, LINC02875, RIF1, DCAF15, C3orf38, MAP1LC3B, TNFRSF12A, GEMIN2, EAF1, UBE2G2, ACOT12, VPS72, YWHAZ,
LRRC15, CNOT10, COG6, VPS16, HSD17B4, PMM2, SMAGP, PSAT1, OGDH, EIF3J, RAD1, PDK2, RASA4, BEND3, TUBB4B, FADD, PEX13, NEK6, FBXO28, SREBF1, OSBP, KIAA1143, KIF2C, SCRT1, TUBA4A,
STT3B, UBE2Z, RSAD1, CARD10, NPIPA5, SMUG1, RNASEH2A, MZF1, HNRNPF, SLC35G6, DYNC1LI2, FNDC10, CEP55, SERF2, TRIP12, BRD2, PARN, STK11, GPATCH1, SCRN2, LCMT1, ANKRD11, PDCL, HNF1B, NCLN,
OGFR, UXS1, GON4L, XYLT2, DLGAP5, ELMO2, SEC23IP, MTRNR2L6, KMT2D, ESCO2, RIPK3, LARP1, VPS53, H2BC10, WDR83, ABT1, TUBD1, ACD, CLK2, LUC7L2, H1-4, AAAS, MED25, AMY2A, NCOA4,
EED, AMBRA1, TRAPPC13, DDX39B, PEX10, CEP97, SNRPB2, SLC7A1, GTF2H2, EFR3A, DPH1, ZNF335, SREK1, SLC38A1, GOLGA2, PAPOLA, SLC25A28, HNRNPA1L2, ABCG1, SLC12A9, PDS5A, ALG12, SET, SYVN1, CUL7,
ZBTB7A, SCNM1, PRDX1, UFC1, KCTD10, PKN2, MXRA7, COG7, WWTR1, ZNF24, HNRNPA2B1, EIPR1, RAB1A, FPGS, TEAD3, TAF1A, DLST, FSAF1, SGPP1, NGDN, WDR83OS, ZC3H3, ASPM, SLC1A5, EAPP,
PPME1, ALG8, DHX35, HCFC1R1, SPTSSA, KIFC1, USE1, MAD2L1BP, FMO1, ZNF133, SPAG5, MTF1, EP300, KPNA6, RFFL, TIAL1, UBE2S, DNMT1, KIF20A, HEATR6, ADAT3, USH1G, GPR137C

Gene set: KMRC-20
